microRNA set: ETV4
Species: Homo sapiens
Database: miEAA, miRTarBase mature

microRNAs (1):
hsa-miR-26b-5p
